Organism: Homo sapiens
Source: miEAA, NPInter mature

microRNAs (6):
hsa-miR-1298-5p, hsa-miR-192-3p, hsa-miR-20b-3p, hsa-miR-3153, hsa-miR-4275, hsa-miR-548s

microRNA set: TRIM35
